Structure: direct flight muscle precursor cell
Species: Drosophila melanogaster
Database: Alliance of Genome Resources curated wild-type expression
Description: An adepithelial cell of the wing disc that gives rise to a direct flight muscle cell in the adult. These cells are located on the region of the presumptive notum. They are distinguished from other flight muscle precursor cells by their expression of cut (Kozopas and Nusse, 2002; Zappia et al., 2020).
Identifier: FBbt:00058199
Parent terms: is a adepithelial cell of wing disc

Genes expressed here (11):
- lms (lateral muscles scarcer): (third instar larval stage, transcript expression) PMID:32815271
- Alk (Anaplastic lymphoma kinase): (third instar larval stage, transcript expression) PMID:32815271
- wb (wing blister): (third instar larval stage, transcript expression) PMID:32815271
- Ten-a (Tenascin accessory): (third instar larval stage, transcript expression) PMID:32815271
- ct (cut): (third instar larval stage, transcript expression) PMID:32815271
- kirre (kin of irre): (third instar larval stage, transcript expression) PMID:32815271
- sty (sprouty): (third instar larval stage, transcript expression) PMID:32815271
- mid (midline): (third instar larval stage, transcript expression) PMID:32815271
- Ama (Amalgam): (third instar larval stage, transcript expression) PMID:32815271
- Argk1 (Arginine kinase 1): (third instar larval stage, transcript expression) PMID:32815271
- Nrt (Neurotactin): (third instar larval stage, transcript expression) PMID:32815271
